Organism: Homo sapiens
Source: Probes & Drugs

Targets (6):
- GABRA1 (gamma-aminobutyric acid type A receptor subunit alpha1): cellular pActivity 8.4
- GABRA2 (gamma-aminobutyric acid type A receptor subunit alpha2): cellular pActivity 8.55
- GABRA3 (gamma-aminobutyric acid type A receptor subunit alpha3): cellular pActivity 9.2
- GABRA5 (gamma-aminobutyric acid type A receptor subunit alpha5): cellular pActivity 8.75
- GABRB3 (gamma-aminobutyric acid type A receptor subunit beta3): cellular pActivity 8.4
- GABRG2 (gamma-aminobutyric acid type A receptor subunit gamma2): cellular pActivity 8.4

Compound: PD086275
